PMC7570361 F1
Homo sapiens, Enrichr library PFOCR Pathways 2023

Study: PMC7570361
Set type: genes read from a pathway figure of a published paper
Resource: https://pfocr.wikipathways.org/

Genes (10):
- AKR1C18
- AKR1C3 (aldo-keto reductase family 1 member C3)
- CYP11A1 (cytochrome P450 family 11 subfamily A member 1)
- CYP17A1 (cytochrome P450 family 17 subfamily A member 1)
- HSD17B3 (hydroxysteroid 17-beta dehydrogenase 3)
- HSD17B6 (hydroxysteroid 17-beta dehydrogenase 6)
- HSD3B1 (hydroxy-delta-5-steroid dehydrogenase, 3 beta- and steroid delta-isomerase 1)
- HSD3B2 (hydroxy-delta-5-steroid dehydrogenase, 3 beta- and steroid delta-isomerase 2)
- SRD5A1 (steroid 5 alpha-reductase 1)
- SRD5A2 (steroid 5 alpha-reductase 2)
